Gene set: BICR31
Species: Homo sapiens
Database: Harmonizome dataset CCLE Cell Line Gene Mutation Profiles
Description: cell line derived from upper_aerodigestive_tract (Cancer Cell Line Encyclopedia)
Set type: cell line
Association: gene-cell line associations by mutation of gene in cell line
Measurement: gene mutation by hybrid capture sequencing

Genes (67):
ADAM17, ADAM18, ADAMTS18, BRD2, CACNB2, CDC42BPG, CDK10, CHD1, CLTCL1, CSF1R, DLC1, EDN1, EGF, ERCC2, ETV1, FANCC, FANCD2, FANCM, FGFR3, FLI1, FMN2, FN1, GAK, GRIA3, HIPK1,
HNF1A, HSPA1B, IGF1R, ILK, ISG15, ITGAV, KLK7, MAML3, MAP2K1, MAP3K14, MAPKBP1, MSH3, NACA, NCAM1, NCOA3, NPAT, NPR1, NR1H2, PAX3, PDK4, PKN3, PRKCZ, PRKDC, RECQL4, RPS6KA5,
RUNX1T1, SCD5, SCYL1, SEPTIN9, SLC6A8, SMAD4, SMURF2, TACC3, TCF21, TEC, TGFB2, TP53, TP63, TRIM33, TTBK2, VEGFC, ZAP70
